Organism: Homo sapiens
Source: Alliance of Genome Resources disease annotations
Evidence codes: IEP expression pattern

Associated genes (2):
- CCL20 (C-C motif chemokine ligand 20): marker, IEP PMID:18384452
- CCR6 (C-C motif chemokine receptor 6): marker, IEP PMID:18384452

Further genes annotated to more specific terms (1):
- CDKN2B (cyclin dependent kinase inhibitor 2B)

Disease: exanthem
A skin disease that is characterized by a rash that results from a variety of causes including bacteria, viruses, toxins, drugs and autoimmune disorders.
Identifier: DOID:0050486
Synonyms: exanthema; rash; skin rash
Parent terms: is a skin disease
Child terms with annotated genes: viral exanthem (1)
